# developmental process involved in reproduction

Organism: Mus musculus
Source: Gene Ontology annotations
Aspect: biological process
Further genes annotated only to more specific terms: 1185
Evidence codes: IEA electronic annotation; IGI genetic interaction; IMP mutant phenotype; ISO sequence orthology

A developmental process in which a progressive change in the state of some part of an organism, germline or somatic, specifically contributes to its ability to form offspring.

Genes annotated directly (4):
- Alpl (alkaline phosphatase, liver/bone/kidney): acts upstream of or within, IGI with Dmrt1 PMID:17540358
- Csf1 (colony stimulating factor 1 (macrophage)): involved in, IMP PMID:16237150
- Dmrt1 (doublesex and mab-3 related transcription factor 1): acts upstream of or within, IGI with Alpl PMID:17540358
- Stxbp1 (syntaxin binding protein 1): involved in, ISO

Genes annotated directly: involved in, IEA (13):
- Atrx (ATRX, chromatin remodeler)
- Dedd (death effector domain-containing)
- Dhh (desert hedgehog)
- Dnmt3a (DNA methyltransferase 3A)
- Dnmt3b (DNA methyltransferase 3B)
- Dnmt3c (DNA methyltransferase 3C)
- Dnmt3l (DNA methyltransferase 3-like)
- Ihh (Indian hedgehog)
- Kitl (kit ligand)
- Msh2 (mutS homolog 2)
- Nr0b1 (nuclear receptor subfamily 0, group B, member 1)
- Ppp1r9b (protein phosphatase 1, regulatory subunit 9B)
- Shh (sonic hedgehog signaling molecule)

Identifier: GO:0003006
Parent terms: is a reproductive process; is a developmental process
Child terms with annotated genes: antral ovarian follicle growth (11); cumulus cell differentiation (2); ovarian follicle atresia (3); oocyte growth (3); oocyte maturation (33); acrosome assembly (49); Mullerian duct regression (4); maternal placenta development (44); germ cell development (511); spermatogenesis (733); primary spermatocyte growth (1); sperm axoneme assembly (37); sperm individualization (3); oocyte construction (6); oocyte axis specification (6); sex determination (28); sex differentiation (354); oocyte differentiation (61); vitelline membrane formation (1); Leydig cell differentiation (13); genitalia morphogenesis (17); ectopic germ cell programmed cell death (9); gonad morphogenesis (3); oviduct epithelium development (5); development of animal secondary sexual characteristics (13); development of primary sexual characteristics (280); decidualization (31); sperm capacitation (40); spermatid differentiation (340); reproductive structure development (357); Sertoli cell differentiation (33); Sertoli cell development (25); Sertoli cell fate commitment (1); prostate gland morphogenesis (30); prostate glandular acinus development (12); cell differentiation involved in embryonic placenta development (31); prostate gland growth (13); prostate gland epithelium morphogenesis (29); prostate gland stromal morphogenesis (3); epithelial cell differentiation involved in prostate gland development (14); mammary gland branching involved in pregnancy (7); tertiary branching involved in mammary gland duct morphogenesis (3); uterus morphogenesis (6); seminal vesicle epithelium development (1); paramesonephric duct development (5); sperm flagellum assembly (74); spermatid cytoplasm removal during spermiation of flagellated sperm (1)
